# Dysbetalipoproteinemia due to Defect in Apolipoprotein E-d

Organism: Homo sapiens
Source: Rat Genome Database disease ontology annotations
Evidence codes: IAGP association of genotype and phenotype

Genes annotated directly (1):
- APOE (apolipoprotein E): IAGP from ClinVar; IAGP from ClinVar PMID:10432380; IAGP from ClinVar PMID:22949395; 1 more

Identifier: DOID:9000936
Parent terms: is a Dyslipidemias
